Gene class: RNA-mediated gene silencing
Species: Homo sapiens
Database: Human Protein Atlas

Genes (60):
- ADAR (adenosine deaminase RNA specific)
- AGO1 (argonaute RISC component 1)
- AGO2 (argonaute RISC catalytic component 2)
- AGO3 (argonaute RISC catalytic component 3)
- AGO4 (argonaute RISC component 4)
- AJUBA (ajuba LIM protein)
- ASZ1 (ankyrin repeat, SAM and basic leucine zipper domain containing 1)
- CNOT1 (CCR4-NOT transcription complex subunit 1)
- CNOT10 (CCR4-NOT transcription complex subunit 10)
- CNOT11 (CCR4-NOT transcription complex subunit 11)
- CNOT2 (CCR4-NOT transcription complex subunit 2)
- CNOT3 (CCR4-NOT transcription complex subunit 3)
- CNOT6 (CCR4-NOT transcription complex subunit 6)
- CNOT6L (CCR4-NOT transcription complex subunit 6 like)
- CNOT7 (CCR4-NOT transcription complex subunit 7)
- CNOT8 (CCR4-NOT transcription complex subunit 8)
- CNOT9 (CCR4-NOT transcription complex subunit 9)
- DDX17 (DEAD-box helicase 17)
- DDX4 (DEAD-box helicase 4)
- DHX9 (DExH-box helicase 9)
- DICER1 (dicer 1, ribonuclease III)
- DROSHA (drosha ribonuclease III)
- EIF4E2 (eukaryotic translation initiation factor 4E family member 2)
- EIF4ENIF1 (eukaryotic translation initiation factor 4E nuclear import factor 1)
- ERI1 (exoribonuclease 1)
- EXD1 (exonuclease 3'-5' domain containing 1)
- FKBP6 (FKBP prolyl isomerase family member 6 (inactive))
- FMR1 (fragile X messenger ribonucleoprotein 1)
- HENMT1 (HEN methyltransferase 1)
- LIMD1 (LIM domain containing 1)
- LIN28A (lin-28 RNA binding posttranscriptional regulator A)
- LIN28B (lin-28 RNA binding posttranscriptional regulator B)
- MAEL (maelstrom spermatogenic transposon silencer)
- MORC1 (MORC family CW-type zinc finger 1)
- MOV10 (Mov10 RNA helicase)
- NCBP1 (nuclear cap binding protein subunit 1)
- NCBP2 (nuclear cap binding protein subunit 2)
- PIWIL1 (piwi like RNA-mediated gene silencing 1)
- PIWIL2 (piwi like RNA-mediated gene silencing 2)
- PIWIL3 (piwi like RNA-mediated gene silencing 3)
- PIWIL4 (piwi like RNA-mediated gene silencing 4)
- PRKRA (protein activator of interferon induced protein kinase EIF2AK2)
- RBM4 (RNA binding motif protein 4)
- SNIP1 (Smad nuclear interacting protein 1)
- SPOCD1 (SPOC domain containing 1)
- SRRT (serrate, RNA effector molecule)
- TARBP2 (TARBP2 subunit of RISC loading complex)
- TDRD1 (tudor domain containing 1)
- TDRD12 (tudor domain containing 12)
- TDRD9 (tudor domain containing 9)
- TDRKH (tudor and KH domain containing)
- TEX15 (testis expressed 15, meiosis and synapsis associated)
- TNRC6A (trinucleotide repeat containing adaptor 6A)
- TNRC6B (trinucleotide repeat containing adaptor 6B)
- TNRC6C (trinucleotide repeat containing adaptor 6C)
- TRIM71 (tripartite motif containing 71)
- TUT4 (terminal uridylyl transferase 4)
- WTIP (WT1 interacting protein)
- XPO5 (exportin 5)
- ZFP36 (ZFP36 zinc finger CCCH-type)
